Disease: apraxia
Species: Danio rerio
Database: Alliance of Genome Resources disease annotations
Description: An agnosia that is a loss of the ability to map out physical actions in order to repeat them in functional activities.
Identifier: DOID:0060135
Synonyms: apraxia of phonation; apraxias; articulatory apraxia; Articulatory Dyspraxia; articulatory dyspraxias; CAS
Parent terms: is a agnosia; is a Psychomotor Disorders
Child terms with annotated genes: early-onset ataxia with oculomotor apraxia and hypoalbuminemia (1); spinocerebellar ataxia with axonal neuropathy 2 (1); ataxia-oculomotor apraxia 3 (1); Wieacker-Wolff syndrome (1); ocular motor apraxia, Cogan type (1); ataxia-oculomotor apraxia 4 (1); speech-language disorder-1 (1)
Evidence codes: IEA electronic annotation

Associated genes (1):
- smg9 (SMG9 nonsense mediated mRNA decay factor): implicated via orthology, IEA based on SMG9 (Hsa)

Further genes annotated to more specific terms (7):
- aptx (aprataxin)
- dscaml1 (DS cell adhesion molecule like 1)
- foxp2 (forkhead box P2)
- pik3r5 (phosphoinositide-3-kinase, regulatory subunit 5)
- pnkp (polynucleotide kinase 3'-phosphatase)
- setx (senataxin)
- zc4h2 (zinc finger, C4H2 domain containing)
